# scrotal swelling

Organism: Mus musculus
Source: Alliance of Genome Resources curated wild-type expression
Aspect: anatomical structure

The scrotal swelling (SSW) (TS:22-TS:23). Two lateral swellings develop ventrally, at the base of the genital tubercle of male. Comprised of skin, mesenchyme and developing vasculature of scrotal swelling. At TS:24, becomes the scrotal fold and then scrotum at TS:28. Part of the male external genitalia and male reproductive system. Scrotal swellings are larger than labial swellings in female.

Genes expressed here (26):
- Meis1 (Meis homeobox 1): (TS23, RNA in situ)
- Satb1 (special AT-rich sequence binding protein 1): (TS23, RNA in situ)
- Myl9 (myosin, light polypeptide 9, regulatory): (TS23, RNA in situ)
- Tspan12 (tetraspanin 12): (TS23, RNA in situ)
- Dsg2 (desmoglein 2): (TS23, RNA in situ)
- Atp1b1 (ATPase, Na+/K+ transporting, beta 1 polypeptide): (TS23, RNA in situ)
- Lhx4 (LIM homeobox protein 4): (TS23, RNA in situ)
- Isl1 (ISL1 transcription factor, LIM/homeodomain): (TS23, RNA in situ)
- Gata3 (GATA binding protein 3): (TS23, RNA in situ)
- Tcf7 (transcription factor 7, T cell specific): (TS23, RNA in situ)
- Usf1 (upstream transcription factor 1): (TS23, RNA in situ)
- Pitx2 (paired-like homeodomain transcription factor 2): (TS23, RNA in situ)
- Crip2 (cysteine rich protein 2): (TS23, RNA in situ)
- Hoxb13 (homeobox B13): (TS23, RNA in situ)
- Rtn4 (reticulon 4): (TS23, RNA in situ)
- Sqstm1 (sequestosome 1): (TS23, RNA in situ)
- Six6 (sine oculis-related homeobox 6): (TS23, RNA in situ)
- Rtn2 (reticulon 2 (Z-band associated protein)): (TS23, RNA in situ)
- Mrps17 (mitochondrial ribosomal protein S17): (TS23, RNA in situ)
- Plekhh1 (pleckstrin homology, MyTH4 and FERM domain containing H1): (TS23, RNA in situ)
- Cebpa (CCAAT/enhancer binding protein alpha): (TS23, RNA in situ)
- Nfib (nuclear factor I/B): (TS23, RNA in situ)
- Ndrg2 (N-myc downstream regulated gene 2): (TS23, RNA in situ)
- Upk3bl (uroplakin 3B-like): (TS23, RNA in situ)
- Muc15 (mucin 15): (TS23, RNA in situ)
- Nr3c1 (nuclear receptor subfamily 3, group C, member 1): (TS23, RNA in situ)

Identifier: EMAPA:30509
Parent terms: part of male reproductive system; part of male external genitalia
Child terms with annotated genes: mesenchyme of scrotal swelling (22); scrotal swelling skin (15)
